Organism: Mus musculus
Source: miEAA, miRWalk GO mature

microRNAs (12):
mmu-let-7b-5p, mmu-miR-122-5p, mmu-miR-15a-5p, mmu-miR-17-5p, mmu-miR-181a-5p, mmu-miR-24-3p, mmu-miR-26a-5p, mmu-miR-297a-5p, mmu-miR-340-5p, mmu-miR-362-5p, mmu-miR-425-5p, mmu-miR-9-5p

microRNA set: GO0005801 cis golgi network
